Organism: Homo sapiens
Source: miEAA, miRTarBase mature

microRNAs (120):
hsa-miR-1-3p, hsa-miR-10b-3p, hsa-miR-1224-5p, hsa-miR-124-5p, hsa-miR-1282, hsa-miR-1296-5p, hsa-miR-1305, hsa-miR-132-3p, hsa-miR-1321, hsa-miR-146a-3p, hsa-miR-149-3p, hsa-miR-183-3p, hsa-miR-1909-5p, hsa-miR-190a-3p, hsa-miR-194-3p, hsa-miR-203b-5p, hsa-miR-2116-5p, hsa-miR-212-3p, hsa-miR-22-5p, hsa-miR-2467-3p, hsa-miR-2909, hsa-miR-301a-5p, hsa-miR-301b-5p, hsa-miR-3064-3p, hsa-miR-30a-3p,
hsa-miR-30d-3p, hsa-miR-30e-3p, hsa-miR-3150b-3p, hsa-miR-3153, hsa-miR-3156-3p, hsa-miR-3174, hsa-miR-3179, hsa-miR-335-3p, hsa-miR-335-5p, hsa-miR-3646, hsa-miR-3662, hsa-miR-3671, hsa-miR-3678-3p, hsa-miR-379-3p, hsa-miR-380-3p, hsa-miR-383-5p, hsa-miR-3915, hsa-miR-3921, hsa-miR-3936, hsa-miR-3938, hsa-miR-3942-3p, hsa-miR-411-3p, hsa-miR-4301, hsa-miR-4436b-3p, hsa-miR-4452,
hsa-miR-4455, hsa-miR-4495, hsa-miR-452-3p, hsa-miR-4632-5p, hsa-miR-4639-3p, hsa-miR-4653-5p, hsa-miR-4659a-3p, hsa-miR-4659b-3p, hsa-miR-4677-5p, hsa-miR-4689, hsa-miR-4697-3p, hsa-miR-4715-3p, hsa-miR-4725-5p, hsa-miR-4728-5p, hsa-miR-4738-3p, hsa-miR-4739, hsa-miR-4755-5p, hsa-miR-4756-5p, hsa-miR-4760-5p, hsa-miR-4761-3p, hsa-miR-4766-5p, hsa-miR-4780, hsa-miR-4784, hsa-miR-4789-3p, hsa-miR-496,
hsa-miR-5006-3p, hsa-miR-5009-3p, hsa-miR-5011-5p, hsa-miR-510-3p, hsa-miR-5100, hsa-miR-532-3p, hsa-miR-545-5p, hsa-miR-5580-3p, hsa-miR-5692a, hsa-miR-5693, hsa-miR-5694, hsa-miR-5707, hsa-miR-574-5p, hsa-miR-577, hsa-miR-607, hsa-miR-6124, hsa-miR-623, hsa-miR-6718-5p, hsa-miR-6733-5p, hsa-miR-6735-5p, hsa-miR-6739-5p, hsa-miR-6777-3p, hsa-miR-6780b-3p, hsa-miR-6785-5p, hsa-miR-6801-5p,
hsa-miR-6808-3p, hsa-miR-6818-5p, hsa-miR-6858-5p, hsa-miR-6867-5p, hsa-miR-6868-3p, hsa-miR-6869-5p, hsa-miR-6870-3p, hsa-miR-6873-3p, hsa-miR-6875-3p, hsa-miR-6879-5p, hsa-miR-6883-5p, hsa-miR-6888-5p, hsa-miR-7110-3p, hsa-miR-7154-5p, hsa-miR-7843-5p, hsa-miR-7973, hsa-miR-8060, hsa-miR-8061, hsa-miR-8068, hsa-miR-8485

microRNA set: SH3TC2
